Organism: Homo sapiens
Source: Enrichr library DepMap CRISPR GeneDependency CellLines 2023
Set type: genes whose CRISPR knockout reduces the fitness of a cancer cell line
Resource: https://depmap.org/

Genes (546):
AAAS, AARS2, ACAD9, ACSL4, ACTR5, ADAT3, ADNP, ADSS2, AHCYL1, AIFM1, AK2, ANKRD65, AP2A1, APEX2, AQP7, ARF1, ARHGAP11A, ARID1A, ARID2, ARMC10, ATG101, ATG9A, ATIC, ATP1B3, ATP2B1,
ATP5ME, ATP5MG, ATP5PF, ATP6V0A2, ATP6V0E1, AURKAIP1, BAZ1B, BCS1L, BET1, BIRC2, BMI1, BRI3, BRIP1, BRPF1, BTBD17, C16orf86, C1QBP, C1QTNF4, C9orf78, CA5A, CAD, CAMLG, CANT1, CARS2, CASTOR2,
CBFB, CCDC137, CCNC, CCND2, CDC25A, CDIN1, CDK13, CDK6, CDKN2A, CDS2, CDYL, CEBPE, CELF2, CENPP, CENPX, CEP131, CEP135, CEP43, CHD8, CHKA, CITED2, CLK2, CNOT2, COA3, COA5,
COA6, COA7, COASY, COQ2, COQ5, COX10, COX11, COX16, COX18, COX4I1, COX5B, COX6C, COXFA4, CPAMD8, CPOX, CRAMP1, CS, CSF2RB, CSH2, CSTF2, CTC1, CTDNEP1, CXCL1, CXCL2, CYB561,
CYC1, CYP2A13, DARS2, DCAF15, DDX28, DDX39A, DENND4A, DHODH, DICER1, DIDO1, DLD, DLST, DMXL1, DNAJB6, DNLZ, DOCK6, DOT1L, DPH6, DPY30, DRAP1, DROSHA, EARS2, EDC4, EDRF1, EED,
EEFSEC, EFR3A, EHMT2, EIF4E2, EIF5B, ELOA, ELOF1, EMC1, EMC2, EMC4, EMC6, ENO1, ENPP7, EP300, EPC1, ERAL1, ERCC1, ERCC4, EXOC4, EXOC8, EZH2, FAAP100, FAM50A, FANCD2, FANCI,
FAR2, FARS2, FASTKD5, FBF1, FBLIM1, FH, FIS1, FKBP1A, FLI1, FOXK1, FOXO1, FPGS, FRAT1, FSCN2, GAB2, GADD45GIP1, GART, GATA2, GATB, GATC, GCLC, GCSH, GET1, GFI1, GFM1,
GFM2, GGA3, GIGYF2, GNAI2, GNG5, GOLGA6B, GOLGA6D, GOLGA8M, GOLGA8R, GPAT2, HARS2, HDAC7, HEATR3, HEXD, HHEX, HID1, HIGD2A, HNRNPA2B1, HROB, HSD17B10, HSPA6, HUS1, IBA57, IGLON5, IMPDH2,
IPPK, ISCA1, ITPK1, ITSN2, JAK1, JAK2, JMJD6, KAT7, KCNC4, KDM8, KEAP1, KHDC4, KIF14, KIT, KMT2A, KMT2B, KMT2D, KRABD5, KRAS, KRT33A, KRTAP10-11, KRTAP10-9, KRTAP19-3, LAMTOR4, LARS2,
LDB1, LDLR, LENG1, LENG8, LIAS, LIMD2, LIPT1, LMO2, LMTK1, LPCAT3, LRP8, LRRC37A2, LRRC37A3, LSM12, LUC7L2, MAFG, MANF, MAPK6, MAPKAPK5, MBD2, MBNL1, MBTPS2, MCM9, MEAF6, MED10,
MED19, MED23, MED24, MED7, MEN1, METTL1, METTL17, METTL23, MGAT1, MICOS10, MIIP, MIOS, MLX, MMGT1, MNT, MRE11, MRM2, MRM3, MRPL11, MRPL12, MRPL14, MRPL15, MRPL16, MRPL17, MRPL18,
MRPL19, MRPL23, MRPL24, MRPL28, MRPL3, MRPL40, MRPL44, MRPL46, MRPL47, MRPL50, MRPL51, MRPL54, MRPL58, MRPS15, MRPS17, MRPS18B, MRPS2, MRPS25, MRPS26, MRPS27, MRPS28, MRPS30, MRPS31, MRPS33, MRPS6,
MRPS7, MRPS9, MT2A, MTA2, MTF1, MTO1, MTRF1L, MUC20, MXRA7, MYB, MYBL2, MYG1, MZT2A, NAF1, NAMPT, NDE1, NDUFA1, NDUFA13, NDUFA2, NDUFA5, NDUFA6, NDUFA8, NDUFA9, NDUFAF3, NDUFAF7,
NDUFB11, NDUFB2, NDUFB4, NDUFB5, NDUFB6, NDUFB8, NDUFC1, NDUFS1, NDUFS2, NDUFS3, NDUFS7, NDUFV1, NDUFV2, NFE2L3, NFRKB, NGRN, NMNAT1, NOA1, NSMCE1, NSRP1, NSUN4, NSUN5, NUP188, NUP58, NUTM2A,
NXT1, OR10A4, OR2T2, OR4D9, ORC3, PAGR1, PALB2, PAXIP1, PBX2, PCM1, PDCD6, PDCL, PDSS2, PET117, PEX1, PFAS, PGM3, PIAS1, PICALM, PIK3R4, PIM1, PLEKHM1, PLIN4, PMM2, PMVK,
PNKP, POC1A, POLG2, POLR1G, POM121, PPA2, PPCDC, PPCS, PRAMEF18, PRAMEF20, PRCC, PRDM10, PRKRIP1, PRORP, PRRC2A, PSG2, PSTK, PTCD1, PTP4A2, PTTG1, PYURF, QRSL1, RAB10, RAB5C, RAB8A,
RABIF, RAD51B, RANBP1, RANBP3, RARS2, RASA4, RB1CC1, RBM12, RBM15, RBM33, RBSN, RCN1, RCOR2, REST, REV3L, RFK, RFWD3, RGP1, RHBDF1, RHOF, RIPK3, RMI2, RMND5A, RNF168, RNF31,
RNF40, RPP25L, RPRD1B, RPRD2, RPUSD4, RRAGA, RREB1, RSPH9, RTTN, RUNX1, RUNX1T1, RUNX2, SAMD4B, SAP130, SCAF1, SCO1, SDHB, SEMA6B, SEPHS2, SEPSECS, SETD2, SH3GL1, SHOC2, SIGLEC11, SIMC1,
SLC16A5, SLC25A10, SLC25A38, SLC25A5, SLC31A1, SLC7A1, SLX4, SMARCC1, SMIM5, SMS, SOS1, SP1, SPI1, SPIC, SPICE1, SRRD, SSBP1, STAG2, STAT5A, STEEP1, STK11, STN1, STRIP1, SUFU, SUZ12,
SWSAP1, TADA2B, TAF13, TAF1D, TAF4, TAF6L, TCERG1, TCF12, TDP2, TEDC1, TEDC2, TEFM, TEN1, TEPSIN, TEX44, THOC6, TIMMDC1, TIPRL, TKT, TMEM230, TMEM242, TNPO1, TOX4, TRADD, TRAF2,
TRIM47, TRIP13, TRIT1, TRMT10C, TRMT6, TSPYL5, TTC14, TUBD1, TUBE1, TUFM, TWNK, TYRO3, UBE2O, UBE2T, UBE4B, UCHL5, UFL1, UFM1, UMPS, UNK, UQCR10, UQCRB, UQCRQ, UROS, VMA21,
VMAC, VPS16, VPS45, VPS54, VPS8, WARS2, WASHC2C, WDR26, WDR4, WDR59, XRCC2, YJEFN3, YTHDF2, ZBTB7B, ZEB2, ZFC3H1, ZFX, ZMYND8, ZNF511, ZNF593, ZNF687

Set: SKNO-1
